Organism: Homo sapiens
Source: TFLink, small- and large-scale evidence (part 3 of 4)

Targets, continued:
SLC46A3, MAP1LC3B, HEXIM2, FGF7, METTL9, RAB23, PPP3CB, FUT5, ELOVL7, HPS4, FZD1, TSHR, SERPINB1, UBXN4, MCM5, ZSCAN26, IMPA1, SLC47A2, ZMAT5, TNS3, PHOSPHO1, MCEE, PMF1, STRN, YTHDC2,
NLRP14, RNF43, SCNM1, ALDH1B1, IL23A, CCDC88B, CD99, ZNF585A, ORC4, CDK18, PUS3, MIPOL1, HNRNPDL, VPS54, SLC25A30, DUSP14, ADRA1A, PPOX, AMACR, GET4, RAB11A, FAM24B, EPM2AIP1, POFUT2, GANAB,
ULK1, NAT9, TMEM186, SLC7A2, MAGT1, TRPV3, COX6C, FHIT, HAGHL, TTPAL, CCND2, SAT1, SUMO1, TPD52L2, PLAT, MBD1, SOCS1, PLIN2, ICE1, RGS12, SCG3, CLSTN1, SMIM32, SEC23A, ACTBL2,
PTPN1, SLC26A2, DENND4B, NUDT3, SSR4, FEM1A, PRKACB, SLC5A2, C19orf53, LASP1NB, SAR1B, PMAIP1, HMSD, CHML, FSD1L, SPIRE1, LUZP1, HORMAD1, ENDOD1, AKAP13, BIRC7, ANKRD50, ARID4B, TRAPPC10, MAGOH,
CCDC38, CBX8, CGB7, PRMT6, PLPP6, WBP1L, NDUFS4, LRRC8D, GLYCTK, CMPK1, GNL3, KIF14, RPS16, EEFSEC, CD34, MOGS, TAF4B, SLC25A35, LONRF1, CHTF18, DMD, LAMB1, BACH1, ILF2, BBLN,
PIPOX, HPS3, FBXO4, MYO1B, KCNC1, LHX6, TOB2, WNT3, SSR1, LARP4B, DIDO1, COMMD9, AGFG1, MBP, PTPN5, SLC7A4, ASL, THAP4, DDX31, ABHD14B, RFESD, TOLLIP, PHF21A, EIF2D, KCTD19,
ANTKMT, SLC16A1, PCBP2, KIF16B, FYTTD1, PLEKHG4, PTK2B, ALG9, SHARPIN, GPHN, ZNF101, CENPV, HOXD1, DBF4, NR1H4, MYADML2, PKDCC, NAA38, CASTOR3P, GPR21, PAAF1, TGFB1I1, MAGOHB, TMEM138, RNASE4,
KHDRBS3, C17orf113, HSPB9, PLA2G2A, TNFAIP2, SMARCD2, NUAK1, EHMT2, GSK3B, HPD, EEA1, NCOA3, IL1RAP, LEFTY1, RAB14, SULT1A1, CEP97, CD248, NDUFS6, ATG16L2, EIF4EBP2, PARN, CHP1, MCM3, CDKN1B,
DLEU7, EXO5, AKAP1, SEC22B, KAT8, MYL11, SVBP, GUF1, BTF3, UBLCP1, NIF3L1, SSR2, SCLT1, RHBDD3, CFAP97D2, HIPK3, RPS23, USP47, EIF3I, SMARCC1, BAIAP2, ZNF100, SLC22A11, SPHK1, UQCC6,
YTHDC1, PABIR3, DNAH10, ABHD4, UBALD1, PRDX4, CHST15, PRR13, CPAP, ECHDC1, GLDC, AXL, NDUFA10, IFT22, SLC35E4, UNC5B, MYL3, TMEM41B, ETV1, SLC16A5, OTUD3, SMTN, MAP3K13, SRRD, TM2D2,
NOS1AP, R3HDM2, FAM171B, LMO4, MAML3, POU5F1, ZNF511, CNR1, GALR2, SUB1, FAM3B, FZR1, CENPB, CDCA4, URI1, COL12A1, GCDH, MAD2L2, RUFY3, MPC1L, FAF2, PYROXD2, EPHB1, TGFBRAP1, SEC24C,
ATP5PB, PABPC1, HOXB9, CLK1, STOML1, CATSPERD, RPGR, COL4A6, RGL2, BZW2, EXOSC1, PITPNB, PHF12, TUBGCP5, CFAP61, KIF13A, RFXANK, PPM1B, TBCEL, CNOT9, FCRLB, E4F1, GPR137C, FBRSL1, ALG2,
CLDN7, SLC35B4, SHANK3, AP3S1, TXNDC12, CYRIB, TSSK3, C2CD5, RPL27, MPHOSPH9, PTPRG, DNAJB11, EPHX1, COA3, SF1, ATP7B, TRIM27, XKR9, PTBP2, NSD2, RAB13, BBS7, KARS1, ANKFY1, TSPAN10,
DCLRE1B, TRMT10B, SCAMP5, H2AC21, PRKACG, YPEL3, SEC63, COX10, COG2, ACBD5, IDNK, ZFP62, PMM2, GALNT10, ADCY9, HNRNPK, ZNF226, ISM2, MTX3, BMP8A, PPP6C, CHST14, MC5R, CCDC87, SUSD4,
ZNF524, TDH, NDUFAF6, FAM117B, CENPF, ZC3H15, TBC1D17, ZNF573, MYO10, PSMB5, TTC23L, AACS, NOD1, EWSR1, STXBP2, EVPL, TRIP6, RBM4, TSHZ1, PDX1, TRMT13, SLC7A5, SAXO5, TTLL1, MANF,
ELK1, RAP1GAP, CTNNAL1, CDH22, EIF3G, C8orf76, DCTN6, C18orf32, GART, FANCC, CREBRF, TPST2, AGO3, ATF1, ATP6V1A, OTUD6B, SNX16, PXMP4, PCM1, GINS3, NFIB, NR1D2, ZNF574, SIRT3, SUOX,
ITGB7, SLC39A8, MCC, YY1AP1, CLTA, TRIM68, ADAMTS10, DHX40, UBQLN4, NEK7, TNRC6A, PSMA4, STIMATE-MUSTN1, DNAJC7, SLC25A53, TACO1, LIG3, ALOX12B, PSMF1, NPDC1, EVA1A, SLC9A6, BECN1, DNAI7, CARMIL3,
GNA11, RHOD, GLIPR1, MRPL50, TOMM20, EXOC5, OXLD1, ART5, FLYWCH1, CASP9, AHCY, PSTPIP1, PPP1R21, ZNF577, BRD1, CKAP2L, SIPA1L3, RCN1, MARVELD2, BORCS5, MBD3L1, CAPN15, FIRRM, ISYNA1, RBM47,
HPN, ZFAND5, SLC16A3, AURKAIP1, PHYHIPL, TBCK, DAZAP1, GOSR2, GEMIN6, STYXL1, ARPC5L, ELP6, CCDC107, PPIH, FAM184B, TBC1D10B, TRMT5, TSHZ3, ABHD17A, SCRIB, PIP5K1C, SALL4, ZNF512, MED31, NDUFC2,
TSEN15, RPS6KB1, ERLIN2, CLASP1, IFRD2, RNF44, DCUN1D2, R3HDM4, MAX, MCM7, UBA3, TSPAN3, SP9, TXNDC15, AZI2, USPL1, EFTUD2, HAUS6, KMT5C, GLUD1, HMGA2, PRKCI, MORN5, PATZ1, FMO4,
MBTD1, TMEM208, BCL10, LSG1, PSME3, SNURF, AUNIP, REXO1, SLC27A3, SF3B2, ZNF669, VIPR2, COX7A1, SAFB2, RASGEF1C, MZF1, JAKMIP1, DCUN1D5, PPP1R36, EIF4EBP1, HIF3A, PACSIN1, STEEP1, BLM, DLG4,
TM6SF1, WFS1, ADAM8, SCAMP3, TFB1M, MCAM, ARIH1, TAF13, PRELID1, CLDN11, ZNF224, IL11RA, DDX56, NOTCH2, CHRNA4, SBNO2, MCF2L2, MAP4K1, PREX1, HYPK, ZNF668, MTURN, INTS7, TRIM13, DLD,
TMEM245, ZSCAN5A, NECAB2, GPALPP1, ZNF470, RAB27A, DDX51, KIF20B, RBM38, LYRM2, LRP10, DNAI4, SYT11, PMPCA, CFAP418, KDM5D, DRC9, HAS3, PHF20L1, LRRCC1, COMMD1, TLCD4, METTL13, PRRC2C, CHRD,
STIM1, ZNF611, FOXP2, PES1, CAV2, TCFL5, WDR47, USP28, TMEM145, PTTG1IP, ZNF517, TSC22D3, NUDT1, THADA, VARS1, SPCS2, MRPL11, CHRNB4, EHD1, CCDC78, GTF3C1, SRPRA, TOMM70, OTUD4, PML,
RAB1A, C5orf63, HSD17B11, CTTN, ZMYM3, TRAK1, VWA8, KCTD18, TP73, PTPN22, PHF3, SCNN1D, SATB1, BNIPL, JAZF1, FAM171A2, TXLNG, LPGAT1, TMBIM4, MPV17L2, REL, COG8, PDCD11, CDK5RAP3, COQ4,
MC1R, GMFG, FBRS, POLR2L, CFAP57, CISH, CHEK1, PBX2, ERLN, INTS4, CMTR1, HDDC3, TTLL4, CEP89, CCNL2, SHISAL2A, CAPG, LRRC59, POLDIP3, HOXD11, SMC3, TENT5B, FBXO48, TERF2IP, ACY3,
OTOP2, VSNL1, PRKG2, PHLDA3, SMIM24, FBXO39, NPTN, DCLRE1A, CBX2, FBXO10, LTAP1, ZNF425, PLAC8, ADCYAP1R1, ZC3H7A, GPR85, AMMECR1L, RBAK, RIF1, SBNO1, DLL4, HNRNPC, SKAP2, GOLGB1, PPM1K,
JAK3, ZSWIM7, MRNIP, CASTOR1, MRM2, CAPRIN1, TRAFD1, NR2F2, BMAL1, UBOX5, NR2F1, ZNF302, NFKBIZ, DNAJC5, ZNF146, CBX7, INPP5D, ADSS1, C19orf67, ZBTB38, ACSF2, CEBPG, ANKRD27, DTL, RAB3GAP1,
TUBB8, RLF, RECQL5, LRIG1, SMAP2, ADD1, WWC2, HAPLN1, UXT, CENPC, CFAP43, PXT1, MYBL1, PINX1, INHBE, CSRNP2, DERL1, STXBP5, MISFA, LACTB2, METTL15, ZNF787, PABPC4, RIN1, F2,
ZNF570, STARD13, HAUS8, ZNF367, N4BP2L2, CEP44, WTAP, CDHR2, YTHDF2, FERMT1, WDR46, AMBP, ZSCAN18, SRSF5, CENPI, MTUS1, WDR3, PLXDC1, RETSAT, HSPH1, MATK, BBIP1, RTTN, NMNAT1, PIGC,
RAD51AP1, SNX13, ALG10B, DDX41, PPP1R42, ZMYND11, OPRL1, LSM4, MOK, PARD3B, ZNF256, XRRA1, RAPGEF3, CPS1, CHERP, TEX15, SLC9A1, TMEM54, PEF1, ZNF619, LRRC14, C22orf23, UHRF2, SYNCRIP, PPP1R26,
SYNRG, FPR1, RPA1, RSPH6A, CFAP91, SLC4A10, SH3D19, RPL22, PGM2L1, PSD, RIMKLA, PTCHD1, SLAIN2, HADH, ATP2A2, TAS2R14, TRIM35, EXOC7, PRSS56, TEAD4, ACY1, CCL24, ANXA8L1, UNC13B, NUP153,
FOXA2, MVK, CADM2, KBTBD4, CRHR1, PPP4R1, LIN7B, ZNF805, DLG1, GMFB, ZNHIT3, DOK3, ZNF326, WDR76, VIRMA, ZNF615, SGSM1, MEIOB, CKAP5, SOX12, TSTD2, MLXIPL, GPAT4, IL40, MGAT1,
CYBA, YRDC, TARS1, SUCLG1, TXNL4A, ZBTB33, MRPS12, WDR35, MYO5B, MSLNL, TTC5, DNAJC8, CHCHD2, ZNF134, ZNF527, RPL13A, SF3A3, NABP1, APLF, NTHL1, MBD2, FAM117A, PDE7A, NDUFV1, TOMM20L,
ZNF598, ABCB4, AAK1, DAXX, SLTM, NQO2, PLXNB1, MAP2K6, DNAJB9, MUTYH, RNF113A, SHKBP1, TRIP11, ACOT7, CENPBD1P, ACOX1, SEMA4D, SF3B3, PYURF, NUMB, ARPC1B, PKN3, AP5S1, MKNK2, ARPC5,
ATG4D, ZC2HC1C, HRCT1, ACTR3C, QSER1, PAPOLG, ADGRF3, GPR161, PPM1A, SPATA4, DMAC2, CAMK1D, ZNF536, SIK3, ITPR1, TIMCC, PDP1, FAAP100, C17orf107, TGM2, ZNF138, ZFP14, ALDOC, TAPBP, GOPC,
CKM, ITGAV, FAM91A1, ATP6AP2, PFN4, ARID1B, CDKL5, PPA2, IGFBPL1, EXOSC4, LARP7, GTF3C5, MYDGF, E2F7, SYNPO2, ERLIN1, SPDL1, ZMPSTE24, DEF8, PTPN14, GEMIN2, RBFA, EPS8L2, ACSM1, RCN2,
C22orf46P, GFPT2, QTRT1, DRC5, CCDC97, IQCH, PDP2, FGD6, SMC4, SCAMP1, MERTK, GON7, GNAI1, XPO6, TXNIP, PJA2, USP34, RAB3A, ZBTB3, INSL3, ZKSCAN7, HSBP1L1, PI4K2A, RASSF8, VPS25,
ZNF81, RPAP1, FOXM1, CITED2, CCDC80, IFT81, RHEBL1, RAD21, ZBTB43, CAPN8, DNAJB1, MSL2, FKBP14, ARFGAP1, PWWP3A, FBXO24, TIMM23B, SMCR8, UBQLN2, ZBTB11, PRKAB2, GTF3C4, SUN1, AADAT, WDR77,
ATAD2B, FZD10, SLC1A2, SPSB1, SOX7, NIP7, TUBB2A, RPS15, ESPNL, PDLIM7, CNNM2, SDHAF1, ZNF211, RASAL3, GLIS2, ZNF614, UBE2D2, CDV3, RBSN, RAB5IF, CCS, TBC1D9B, PLA2G4D, TBX6, ZNF764,
GPR137B, FKBP10, SETD6, POLR1E, PFDN6, DTX1, TRIM8, MRPL18, ROR2, EPN3, KAT14, CRIPAK, RAB34, CASP7, UACA, KLHDC8B, AK1, CYC1, CNIH1, NUB1, RXFP4, PIMREG, CKS1B, RBM8A, BLOC1S2,
C1orf216, COXFA4, MSH3, RNFT1, TMEM126B, PFAS, CAMTA1, HARS1, TGFB2, PAX5, ZNF706, RPS3A, PGBD5, NIBAN3, PRLR, AGO1, FAM89B, CRY1, GXYLT2, ARL2, TMEM143, DCTN3, PCDH9, ZSCAN21, GRHL2,
MRPL20, ICAM1, PIK3AP1, ZMAT1, LMAN2L, ATP5IF1, FOXQ1, TMED4, DNAJC30, ERAP1, ZNF391, EXTL3, SYCE3, TMUB2, RBKS, RPA3, KTN1, H2BC5, CIMIP2C, PGBD4, ZNF347, HSF5, BCLAF1, CCDC9, HIC1,
GINS2, YME1L1, MPDU1, FSCN1, PRRC2A, PCOLCE, ZNF45, ING5, RXFP3, SHOX2, RPS2, TUBD1, RTN2, GLI1, RPAP2, BIRC6, ACSL4, FDX1, CTNNA2, NME9, SLC30A3, ZAR1L, PA2G4, DCAF8, PTPN23,
SURF6, CDK2AP1, RAPGEF4, EFHD2, MGA, CFAP74, INPP5E, HACL1, RABL2A, UBB, MARK2, PRELID3B, EFHB, SAMD11, TUBA1A, NME2, LETM2, TAF12, FSIP1, BOP1, UVRAG, PFDN5, LRFN4, PLEKHF2, WFDC3,
ERICH1, FAM174A, CCNT1, MAP7, NDUFB6, FOS, PTPRN2, STX10, ANO8, RNF113B, AKAP3, BAP18, LPCAT1, CSNK2B, CPSF1, WDCP, FAXC, SLC12A4, RFT1, CDK20, C3orf85, AKAP8L, CCDC167, ZCCHC17, ACO1,
GIPC1, IMPDH2, METTL3, E2F4, SMURF1, E2F6, RMND5A, SIPA1L2, IL17RD, FOLR3, STT3B, QTGAL, IKBKE, PDCD2L, FGF2, PLXNA3, EMP3, STRA6, CXorf66, FOXK1, NFATC2IP, PEA15, LRIF1, PCBP1, TPMT,
CHD1L, TRIM11, EPHX3, ACSL3, PLAG1, KRT5, SLC33A1, TMEM135, TALDO1, DNAAF11, IP6K1, RALGDS, SACK1B, TBC1D22A, LAMB2, MRPL27, DNAAF3, VSIG8, TRIP10, TRNT1, FHIP1A, DNAAF5, TRIM14, DEF6, SPOP,
COPE, LOC102724594, PHF10, CRABP1, TRAIP, RREB1, LANCL2, BPGM, SYTL1, LRSAM1, SIRT5, RAB42, PRXL2C, MPP7, ZSCAN20, RBMS2, HSD17B6, BHMT2, TTC9C, TBC1D14, STK11IP, CLINT1, RAB5C, EIF3F, PRR5,
ZNF581, LMTK2, UBASH3B, COMMD10, DCP1A, IDE, PLEKHH1, PRSS36, USP53, HOOK3, FLOT1, PAX9, URB1, DNAJC18, ZNF181, GPLD1, CTDSP2, ARAF, SGF29, CDK6, C1orf56, CLNS1A, NUDT8, SNORC, PNPLA8,
VSIG10, DMAC2L, MYLK, STK38L, CLHC1, SEPTIN7, PPP1R3G, RABIF, PLXNB2, CHMP7, KCTD7, CMC4, TNFRSF10B, CCNC, MMD, TOPBP1, KANK1, RPP25, GTF2H5, LPIN1, NKTR, XK, POLR3B, XRCC1, SUSD3,
NR1H3, C3, STARD7, EPB41L1, UNC119B, CYP2E1, MDH1, MYORG, PRUNE1, DCBLD2, NDST1, TMEM169, DIS3L, STMN1, CRNKL1, ATOSA, MYOF, GHR, TCOF1, ADGRG3, FBXO42, TIPE1, PSENEN, CTSA, IFT70B,
SGPL1, FAM222A, SYNGR4, RPAP3, ZNF174, DBN1, MICALL1, SERPINF1, CCT2, ZNF793, TRMT2A, FUZ, NPHP1, ZNF513, GATAD2B, BCL7C, HMCN2, DARS1, LSP1, ANKRD24, MARS1, SNX15, LZTFL1, PDCD2, HACD2,
MAST4, MSANTD4, QRSL1, INPP1, UTY, TDRP, SAMHD1, SRSF8, COL18A1, NTAQ1, ZNF37A, EXOC3L4, ERCC8, CNKSR3, NMRAL1, IKBKG, TYW3, PITPNM1, SFXN5, AKR7L, IFITM2, ALDH6A1, SLC22A5, VPS39, PYGO1,
MRPL36, LYRM7, FIGN, PDZD7, USP30, TBXA2R, ATF3, TECPR1, AGK, PROZ, BEX2, PURA, OAZ2, SOCS3, OSBPL7, SNX33, MMP25, GNE, NBEAL1, H1-4, KLK10, COL8A1, RNF6, XRN2, RAB22A,
THAP3, SAP30, DDX42, FAM78B, PNRC2, FABP5, CDC14B, ZNF324B, PRR35, MAP3K15, TBX2, HMCES, ZBTB35, LCAT, ISCA2, ADAR, ACADS, SFT2D3, EIF4H, SMIM14, HAVCR2, PIK3R1, CDC42SE2, ALDH5A1, TDP1,
SPACA1, TBX3, PIERCE1, HSDL2, ATXN7L3, HAUS2, EDIL3, FXYD5, SPINK13, INTS5, ZNF266, FBXO7, TMEM130, HEXB, STRADB, GDE1, RALYL, GFER, WDR11, SDHA, E2F3, APOL2, HMGN3, POFUT4, HOMER3,
MEMO1, RNLS, DHPS, BORCS7-ASMT, EPHA8, EXOC6B, USH1G, EFR3B, AKR1B10, SACS, TMF1, PTPN6, CENPE, WDR18, BAIAP2L2, ATP5F1C, ACVR2B, HECTD3, TTC39B, THAP6, ZFYVE9, XPO5, CSNK1G2, ANKS1B, SLC10A7,
TPM4, TCP11, SLC37A1, SYS1, ZNHIT2, RNF4, UFSP2, ABCC2, NUDT11, SP5, KIF22, WIZ, CIAO2B, SPAG6, GID4, B4GALT2, MOCS1, PXN, YWHAB, FOXF1, VPS13B, SLC29A3, FGD1, TMEM222, DCAF15,
NLRP3, IK, PHLDB3, ZNF34, CHCT1, RAB11FIP3, LMBR1, APLN, ABTB1, GAS2, ULK3, PRR11, ARSK, TVP23C, YLPM1, PCNP, EIF3A, SVIP, MAP2K2, ABCD4, P4HA1, IGDCC4, RPL30, MAT2B, ROMO1,
UBE2O, GUK1, SGMS2, PKP4, SENP2, PPP1R3F, LIMK2, DARS2, PTH2R, KLHDC10, NTRK3, CUTA, NEDD4L, DPP8, KLHL12, IPO4, ZFAND6, CEP120, RXRB, FMNL1, TMEM52, AFP, C1QTNF6, HHIP, GPX4,
CHMP2A, NIPA1, HIRA, MID1, MYO6, IVD, EIF5B, SLC34A1, BNIP3, C5orf34, MALSU1, SHOC2, FBXO15, TPP1, BSCL2, FAHD2A, RNF207, CCDC62, CNKSR2, RPP38, TTC17, MMP11, SZT2, SEC14L5, FAM204A,
GOLGA7, ARMCX2, GPATCH8, TPRKB, ABR, PHKG2, DDIT3, PDE12, CABIN1, THEM4, ZNF532, POFUT1, ZC2HC1A, GPR19, ESYT3, PLCG1, PRSS41, HSPA5, PIGN, MITD1, NDUFB2, KANSL1L, RFC5, KCNA7, TRPM6,
ZCCHC14, EPB41, TBC1D25, TXNL4B, RFNG, DHX9, MEIOSIN, LIPC, AQR, CFDP1, LSR, CLK2, CRADD, SPTB, ADSL, USP54, RAB40B, NUP98, ISCU, SARDH, TMUB1, RSPH14, LHX3, IGFBP6, CDCA2,
LMNA, AJUBA, POLR3H, SDAD1, ASCC2, URGCP, MOB1B, FMR1, CUX1, RPL32, PCMTD1, UQCRH, GPHRB, USP11, NAGK, FBXO28, PTP4A2, EARS2, DSCC1, DHX29, THOC2, ZSCAN30, ATRN, SPIN1, ZDHHC20,
ZNF227, ATF5, RPS8, GNAL, ATF4, SUV39H2, FAM13A, RPP40, SENP3, RARRES2, DSTN, CNPY3, MIIP, DPEP2NB, GAS2L1, DMGDH, DOCK5, LARGE1, NDFIP2, HOXD8, HNRNPL, SMIM19, NR2C2, NUFIP2, ARPC4-TTLL3,
TEX50, SMURF2, MRPL2, NRXN2, KAT2B, NETO2, ZNF414, NPM3, ARHGAP11B, DUS1L, PPM1G, HTRA2, SH2D7, CFAP65, SYCE2, DLEU1, KRTAP2-3, TGFBI, SNX1, ZNF248, HNRNPF, CRTC2, DERA, ANKMY2, ATP6V0A4,
NDUFA6, FARP1, RPS6KC1, CDHR3, CCNI, RBM26, HINFP, ZNF860, TTBK2, ZEB1, C6orf120, PARP11, E2F2, TRIM5, AKR1B1, MON1A, ZNF684, SNRNP48, CXCL17, NSRP1, SNX17, ING4, CDCA7L, PCNX3, POLR2D,
AFG2B, DNTTIP2, MKX, OGFRL1, B3GALT4, KCTD16, TDG, STK32B, MBLAC2, COQ6, RCAN1, HIP1R, LRRC56, C7orf25, DNAAF9, NDRG2, CIAPIN1, SLC39A13, DICER1, MMP24OS, BKGD, ECH1, SKP2, TTC16, MT2A,
TJAP1, YBX2, LTO1, ATP6V1G2, WDR25, OS9, ANAPC2, POLL, ZFP91-CNTF, METTL17, METTL4, ARF3, MYH10, SPAG1, FAM50A, CEMP1, ORMDL2, CRY2, ZCCHC4, ZKSCAN8, SLC25A14, UBE2G1, ALG1, SERPINA1, ATP7A,
ZNF490, ARF4, SDC2, ZNF165, ZFP2, SNX8, RB1CC1, HS6ST1, STRAP, DOK6, SASH1, ATP5MC2, OXSM, DDX47, VSIG10L, TSPAN4, PAIP2, MEIS3, CNOT11, PLCB4, SENP3-EIF4A1, MFAP2, ZNF169, GRK4, NFIA,
DCAF13, UMPS, ST3GAL5, SAMD4B, SPOPL, KCNJ11, SUMO2, NCOA7, MPZL3, KMO, IKZF1, DOCK3, CILP2, TIMM9, TMTC2, CDC25A, CIPC, PYY, BZW1, SSR3, NAT14, GPR160, GET3, RBM33, PCGF6,
PIP4K2A, CFL1, TNFAIP3, ZFYVE21, GPX1, ZNF274, POC1A, TMEM14B, MCM6, TMEM200B, TMEM243, CTSC, TUBA4A, CBFB, FAM167A, C8orf58, PLAAT3, PDZD11, FN3KRP, ZNF836, CGREF1, C3orf62, USP49, IMMT, DHRS13,
CAMTA2, TRAPPC3, PRDM16, FAT4, GABARAPL1, ZNF543, EP400P1, SLFN5, BANF1, NFE2L1, UBL5, SLC71A1, NUP50, HCFC1R1, SLC38A3, CHIC1, ACTR3, TRIM47, IQCB1, DNAJB6, AP4E1, GOLGA1, ZNF418, SEC22C, LNP1,
TLCD5, MEX3B, COQ3, NFYB, NPEPL1, GTPBP1, AKT2, IFI16, BTBD8, MTMR8, ZGRF1, NSMF, USP1, TSLIG2, PLEKHB2, ATP5MJ, NUPR1, DHRSX, XPOT, ATRX, USP44, DCTPP1, MINPP1, BEND3, NAA25,
CHAC2, CHMP4A, CLCN6, DDX46, QTRT2, BRD8, STX16-NPEPL1, EXTL2, PRTG, SRFBP1, PCBP3, IER5, RNPEPL1, LAMTOR4, PABPC4L, MRPL33, SLC2A3, PHC3, EGLN2, SLC38A2, DDX6, SAXO2, PCDHB7, STK4, RNF145,
CSTF2T, PPP1CC, ARL8B, AMMECR1, SCNN1A, GABPA, KCNJ13, HMGB3, MT1G, ITPA, DCP1B, SHC2, RSRP1, NXNL2, WNK1, EXOC3, MAP3K7CL, LYPLA2, GLS2, AS3MT, CSPP1, OSBP2, RRP12, COPS6, ESCO1,
BCL7A, APMAP, ZNF331, CARMIL2, SLC22A4, IZUMO1, ZNF440, ABCA10, DNAJC25, S100A13, SLFN11, SPO11, NDUFB7, CSTF3, BTG4, SMIM8, ACP6, SREK1IP1, PHTF2, AKT1S1, CYSRT1, VHL, KEAP1, UBE2Q2, ZNF709,
SARNP, ACOXL, COL27A1, INTS3, CLCNKA, CENPW, COX7A2L, HUWE1, GTPBP10, DNMT3A, KIF19, NBPF19, ZNF214, SNX29, C1RL, KLF4, TBC1D10C, OTUD5, MAVS, MKLN1, TRIR, SLC8A1, ARK2N, PPP1R3E, CCDC77,
EMG1, CLN6, TAF5L, TLNRD1, CFAP70, SMIM10L2A, KIFC2, RBM5, ALAD, ADGRA3, AKR1E2, PARP2, RND1, CALHM2, PALMD, APOB, FBLIM1, MTDH, SOCS2, ANXA7, OTULIN, MOB4, TIMM21, G6PD, RHOT2,
PRPH, SMO, ZNF417, DRC8, TMEM102, TSPAN6, LONRF3, PPP1R2, ZC3H3, NOAZFP, SLC25A33, LAMTOR1, PHACTR2, RPL10A, LAMC3, MCMDC2, ENTR1, GTF2B, PNKD, TMEM63A, USP45, MEI1, ADRA1D, KAZALD1, CFB,
TSFM, MMP23B, RNASEH2C, UBE2QL1, COIL, ELMOD3, EPOP, CHCHD5, ITGAL, POLD3, APIP, COA5, HJURP, MTMR7, PDE9A, PTPRA, VMP1, PITPNA, ARRB2, GABARAP, NBAS, EVL, NACC1, GPR153, HECTD1,
FARS2, GDF5, RXYLT1, SRCAP, SACK1D, CALU, NSD3, MAP2K4, WNT1, MISO1, PON2, XRCC6, MED30, GPHRA, PINK1, ELOVL6, G3BP1, RABGEF1, CLCN5, ZZZ3, TRIP4, ANKRD17, ZSCAN25, KLC4, APCDD1L,
PSMD3, POP7, ZCWPW2, IDH1, MRPL22, TACC3, MDH1B, ZSCAN16, FAM149B1, RIIAD1, TOMM34, ZNF471, NME6, MYPOP, ZNF768, G3BP2, NAXD, CTDSPL, CLPTM1, SLC13A3, PTPN18, ZCCHC7, NEURL3, VPS29, LRCH1,
COPRS, CUL4A, CCDC3, CUL3, NPY1R, CINP, PLXND1, TPCN1, SRP72, PNN, CCSAP, TXNDC11, FADS1, RHBDD1, TPGS2, AHCYL1, IKBIP, NPAT, SLC2A10, CCDC51, RELA, IAH1, ANKRD23, TICAM2, AMIGO3,
KPNA1, YIF1A, MRPL51, SEPTIN5, PKM, CYB5R4, DNAJC13, SBDS, PCED1A, DMRT3, REX1BD, HMGN2, CDCA3, CD302, C8orf44, COX7C, COPS3, RACGAP1, ZNF596, RILP, SMARCA2, TROAP, NHERF1, SALL1, ZNF780A,
BIN1, NBEAL2, METTL26, C19orf38, NOP10, FAM3C, KDELR1, PREPL, LAMA5, ADARB1, AUH, ANLN, ELAC2, FMO5, EXOG, SYNGAP1, WEE1, TMOD3, KLHL9, SART3, ATRAID, ZNF785, BTAF1, SH2D5, ZFYVE28,
PLEKHM2, ABCC3, HNMT, ZSWIM4, GRIN3B, PPP1R2C, DECR1, PRAF2, ZCCHC8, SPTAN1, RAB3IL1, EVI5L, DDIT4, NRXN1, UBL3, ARL6, CAMK1, PSMG1, SWSAP1, ADAMTS6, ALS2, LMCD1, PLAUR, UBE2J2, ZNF12,
MPND, POLR2I, DHX58, IRF2BPL, SND1, BLTP3A, NT5DC1, TOP6BL, APAF1, CMTM8, KDM6B, ATF6, TARDBP, ENC1, FLVCR1, B3GALT6, RBM28, WASHC2A, SLC23A2, APPL2, SLC25A46, HSPG2, MSMP, RBM24, SLC25A22,
OGFOD2, RPS13, SAT2, LYPD5, LDB1, SGMS1, DCAF11, CHMP4B, FAM187A, NR2C2AP, NUCB1, FBXL17, IRF7, SUN5, SGK2, APOL1, CPT1A, DNAJC3, FAM220A, FNDC3B, RAD23B, TMEM271, CIT, ELK4, DOCK4,
POMK, ZNF229, ZFP90, SH2B1, PCCB, CDK17, DCAF5, ARID1A, RPL17, TTBK1, AGFG2, AHR, HACD3, C15orf61, KDSR, QRICH1, ICE2, LDLRAD4, SEC16A, ZNF678, SEC31B, CTNND2, CTRB1, CDK5RAP2, ZCCHC2,
FOXH1, BNIP3L, KLHL26, MAFB, SNX4, ZNF655, ARID5A, ITGB2, VSIR, GATB, UBA1, TVP23B, HOXD10, NDUFA11, AP4M1, AUTS2, PIP4K2C, HNRNPR, GCKR, RNF167, H1-0, DOK2, MKI67, LDLRAD3, NACC2,
RNF126, DDX23, FBLN7, SLC67A1, COQ2, THUMPD1, CARD19, TICAM1, LRRFIP2, UBE3D, AGT, NES, GTF2F2, ATAD1, GUCD1, TMEM41A, TRIB3, KSR1, C2orf42, TUBE1, CCL27, GDPD5, FAM81A, IL7, ESS2,
CBR4, VAV2, CNOT6L, H2AX, GBA2, PSTK, BCAM, AUP1, LATS2, RPS6KA6, PDCD10, GPSM1, ZNF510, EIF2B5, ZNF14, NR1H2, RCOR1, ERI2, APEX1, RBM18, TBXAS1, DAP, CGN, LIMD1, RPLP1,
PLLP, USP48, ESR1, TRIT1, DYNLT4, PURB, WIPF2, FZD5, AQP6, INO80D, PEX1, SLC10A4, SH3PXD2A, UAP1L1, SLF1, RHBDF1, HPCA, PAICS, TIMM10, PPP1R11, ATP6V1H, TMEM106B, RAB38, GNG4, CPLX3,
TMED5, SETD1B, ID2, PFKFB3, ZNF547, PHF13, CACNG2, POLI, DHX34, TCEA1, CLASRP, F3, BTBD1, GAL3ST2, DALRD3, EIF2B1, LARS1, CYP2D6, SUSD1, KMT2B, BRMS1, TUT7, EEF1AKMT4, H2BC15, ZNF696,
RAVER2, HPGD, C3orf38, KIFBP, MAP4K2, ARHGEF26, RAB31, FAM193B, RNF139, RNF141, CENPVL3, CORO1A, CNPPD1, RAB10, RCAN2, ARG2, TRIM50, ZBTB9, CAB39L, KBTBD7, CNTROB, AKR1B15, RPL37, CNPY2, BASP1,
COX19, RMND1, MTA1, CCDC158, LPXN, CENPO, FLT4, CA4, SLC25A40, ADCK5, SPINK2, GPR146, MARVELD1, HAUS7, KBTBD3, MORN1, TMEM69, RSL24D1, WNT2B, AKNA, NACA, POLR1A, MRPL42, TLR1, ERO1B,
RBL2, PLA2G6, CNBD2, HSPE1-MOB4, FEZ2, OGG1, ZNF572, SPATA17, AMDHD1, PLEK2, SKIC3, PRRC2B, AGL, COX18, SRRM3, GBX1, MAOA, PMEPA1, TBC1D8B, PTPRD, RLIM, RIMS4, RPN2, ALPL, ZNRF2,
SNX31, BAD, KLHDC2, GCC2, DENND4A, HTT, RASGRF1, HSPB6, STIL, CHST12, KDM4A, PLCE1, BTG1, ALDH7A1, PDLIM4, SURF2, MRPS16, TNPO2, SHPK, TBR1, CHN2, WAC, TENT4A, CALCOCO1, COPG1,
HOXC10, PCDHA11, RARG, EIF1B, CD164, VPS13D, DPP7, SLC36A4, PLCXD1, DLC1, OAT, ALDH18A1, ASPSCR1, SCO2, KCNK10, BBX, ZNF217, HSD17B1, UBTF, DIXDC1, EOGT, STAM2, CALHM6, VCPKMT, SERAC1,
SESN2, CHD9, PPME1, GBA1, FHIP2A, ADI1, VAMP5, ZNF497, FBXO41, ATP5F1D, RBL1, GALK2, MFNG, DIP2C, IRF6, TRIM37, SPINK4, MRPL48, COL16A1, SLC19A1, TSEN54, TMA16, RUNX1, MOGAT1, MRPL43,
CPD, PKD1L2, CRELD2, FECH, DAPK2, CDR2, MORN3, ELAPOR1, TMPPE, FBLN2, BLTP2, ATP1B3, DNAH2, CRK, SLC51B, BMS1, TMEM131, TSR3, VMA12, PLOD2, LBHD1, ZMYM1, BYSL, GALNS, ZNF496,
PTPRS, TMEM256-PLSCR3, DYNLT1, NXF1, MAT2A, ST6GALNAC4, EDC3, HEMK1, TSLIG3C, LMTK1, CREBBP, VPS33A, TUFT1, PHAF1, PLXNB3, ETFBKMT, CAST, PARP9, SECISBP2L, COTL1, ZNF200, PXDNL, NCDN, PIGH, ENDOG,
OSBPL11, KCNK12, TMEM205, DPH5, ZNF682, KIF15, FBXO21, SREBF1, PDXP, LRRC4, HMMR, ACSF3, TESK2, TAL1, PCBD1, DGUOK, SRR, MIDEAS, TASOR2, BOLA3, TFE3, UNC45A, CNBP, FTH1, TNFRSF21,
KATNB1, PPIF, FTL, LTBP3, GIGYF1, MTX2, PLK1, PTPN4, THOC5, PSMA3, RSBN1L, COX8A, MATN3, UMAD1, DUS2, RIOX2, NFIX, IKZF3, TFRC, SYDE1, DLX2, HELB, MPHOSPH10, ZBTB18, ZNF550,
ZNF600, SPEN, CDC42, THAP5, SLF2, PGLS, BLTP1, MCU, ANKRD52, HAP1, PPIE, PDE3B, STOML2, TCEA2, NDUFAF2, SP6, HCCS, NEK3, OSTC, ADAT1, THRAP3, NXT1, CD55, PCNA, MARCHF11,
STK33, NBDY, NCAM1, ZC3H18, AMOTL1, CCDC102A, MRPL47, SPATA1, TMEM164, DNAH12, LRRFIP1, VAPB, RAD17, SLC26A1, PIBF1, TSEN2, IRX2, MRI1, RUNX1T1, TM2D3, METTL16, FMN1, B9D1, IL4I1, SPPL2B,
RPRD1A, TRIAP1, NAPG, SNAPIN, MYO18A, TBK1, EHD4, HSF4, ELP1, PAH, WNT4, PPP1R9B, BRDT, DISC1, H1-10, HINT3, CC2D1A, PIGY, ANKRD13C, HERC1, WDR73, B9D2, SSX2IP, CYB5B, PCTP,
MEX3A, DTD1, SSBP3, TIGD1, TOP2B, AMZ2, FLYWCH2, RPS5, ICA1L, MRFAP1L1, SCAND1, GNPNAT1, MORN2, ZFY, ZDHHC4, EDF1, HPS5, ODAD3, DHX36, AGO2, KHDC1, PHGDH, NPHS1, FOSB, SLC15A4,
ZNF507, KAT6A, GDF15, SPATA22, NPHP3, TMEM266, ZRSR2, CLOCK, ERC1, YTHDF1, TMEM237, C11orf65, ZBTB39, RANGAP1, TEDC1, MADCAM1, EFNA4, BTF3L4, ARL6IP6, LOXL3, ACAA1, DYNLRB1, RPP14, SNRPD1, EBI3,
ABTB2, TMCC3, MBD3, FPGT, AP1M2, DNAH14, ASPA, TMCO1, FAHD2B, ZNF286A, CHKB, ZNF827, HYAL3, HELZ, SQSTM1, KIF1A, MAP1S, ERP27, NDUFS7, MPC2, LSM8, KIDINS220, DDX52, GCFC2, TRIM55,
ANAPC13, ME1, NR3C2, MAPKAPK5, DRG1, HSD17B12, CHRNA3, PRR5-ARHGAP8, BABAM2, RUNDC1, TMBIM1, C6orf89, KXD1, TBPL1, NFATC3, C19orf44, ALKBH5, KCNQ1, DDIAS, GRHL1, MRPL21, ODR4, CBL, GGT7, TSNARE1,
AGAP1, USP19, SPATA32, PHETA2, GTF3C2, COXFA4L3, DHRS1, ASF1B, RCC2, MX1, DYRK2, ZFHX2, KRTCAP2, SH3KBP1, GP6, OIP5, LMBRD1, METTL2A, CDC20B, SFN, KIAA0040, PRPF31, ADAM15, RAD54B, CALR3,
SYNE4, TFDP3, NOX5, DGAT1, FAM161A, BAHCC1, TSNAX-DISC1, CASKIN2, STAU2, TTC21A, SIDT2, SLC22A16, TPH2, HS2ST1, CYB561, RBPJL, SMUG1, LIMA1, TPRG1, LGALS3BP, SMIM13, ELK3, OLFM1, TMA7, FLCN,
CCDC174, TFIP11, MAP2K5, LLGL1, TMEM175, ATP2B4, COX4I2, AATF, CIMIP6, TSC22D2, NCAPH, CLSPN, HIF1A, CCNY, CDH24, RPL12, TSGA10, MPDZ, SPMIP5, HDGF, CDK7, NOSIP, KLHL17, XPO7, CYP4V2,
STAMBP, NBN, CHORDC1, EMSY, LBHD2, TSTD1, MGRN1, NECAP2, PTPRO, NELFE, CD274, MAP4K3, LMNB2, GMPR2, FGGY, ZMYND19, HSPA13, GGNBP2, PEX5, ZNF567, ERICH2, PLEKHM3, PLTP, HSD17B7, IDI1,
NOL10, TLE1, PRELID2, CLEC2L, SLC7A7, DDX3X, RHCE, OSER1, WNT9B, CEP43, EID1, MTCP1, GNPDA1, FIGNL1, ARHGEF19, MYCBPAP, SCMH1, NUSAP1, ZNF230, REPS1, ZNF350, RBM12, ZNF557, MAPKAPK3, WRAP73

Transcription factor: ZHX2 (zinc fingers and homeoboxes 2)
